Compounds and their targets, DrugCentral
Organism: Cavia porcellus
Each line gives the genes, then the name.

Sigma non-opioid intracellular receptor 1 (SIGMAR1; pKi 8.27; membrane other) -> pentazocine
Mu-type opioid receptor (OPRM1; pKi 6.35; gpcr) -> pethidine
Mu-type opioid receptor (OPRM1; pIC50 8.01; gpcr) -> phenazocine
Histamine H1 receptor (HRH1; pKd 8.8; gpcr) -> phenindamine
Muscarinic acetylcholine receptor (GPM3; pKi 6.96; gpcr) -> pirenzepine
Histamine H3 receptor (HRH3; pKi 9.8; gpcr) -> pitolisant
Histamine H3 receptor (HRH3; pKi 9.8; gpcr) -> pitolisant
Beta-1 adrenergic receptor (ADRB1; pKd 6.98; gpcr) -> practolol
Beta-2 adrenergic receptor (Adrb2; pKd 5.8; gpcr) -> practolol
Cysteinyl leukotriene receptor 1 (CYSLTR1; pKi 9.1; gpcr) -> pranlukast
5-hydroxytryptamine receptor 4 (HTR4; pKi 6.712; gpcr) -> prochlorperazine
Sigma non-opioid intracellular receptor 1 (SIGMAR1; pKi 6.18; membrane other) -> progesterone
Beta-1 adrenergic receptor (ADRB1; pKd 8.76; gpcr) -> propranolol
Beta-2 adrenergic receptor (Adrb2; pKd 9.01; gpcr) -> propranolol
Histamine H1 receptor (HRH1; pKi 7.4; gpcr) -> quetiapine
Histamine H2 receptor (HRH2; pKd 7.19; gpcr) -> ranitidine
Histamine H1 receptor (HRH1; pKi 7.66; gpcr) -> risperidone
Beta-2 adrenergic receptor (Adrb2; pKd 5.94; gpcr) -> salbutamol
Beta-2 adrenergic receptor (Adrb2; pEC50 7.5; gpcr) -> salmeterol
Cholecystokinin receptor type A (CCKAR; pKi 9.55; gpcr) -> sincalide
Sigma non-opioid intracellular receptor 1 (SIGMAR1; pIC50 5.68; membrane other) -> sufentanil
Sigma non-opioid intracellular receptor 1 (SIGMAR1; pIC50 5.68; unclassified) -> sufentanil
Leukotriene C4 synthase (LTC4S; pIC50 5.57; unclassified) -> tannic acid
5-hydroxytryptamine receptor 4 (HTR4; pEC50 7.9; gpcr) -> tegaserod
5-hydroxytryptamine receptor 4 (HTR4; pKi 5.609; gpcr) -> terconazole
Histamine H1 receptor (HRH1; pKd 7.45; gpcr) -> terfenadine
Adenosine A2a receptor (ADORA2A; pKi 4.89; gpcr) -> theophylline
Adenosine receptor A1 (ADORA1; pKi 5.01; gpcr) -> theophylline
Beta-1 adrenergic receptor (ADRB1; pKd 9.44; gpcr) -> timolol
Beta-2 adrenergic receptor (Adrb2; pKd 9.78; gpcr) -> timolol
Beta-1 adrenergic receptor (ADRB1; pKd 8.75; gpcr) -> toliprolol
Beta-1 adrenergic receptor (ADRB1; pEC50 6.76; gpcr) -> tretoquinol
Beta-2 adrenergic receptor (Adrb2; pEC50 7.58; gpcr) -> tretoquinol
Histamine H1 receptor (HRH1; pKd 9.9; gpcr) -> triprolidine
5-hydroxytryptamine receptor 3A (HTR3A; pKd 7.52; ion channel) -> tropisetron
5-hydroxytryptamine receptor 4 (HTR4; pKi 6.9; gpcr) -> tropisetron
Cysteinyl leukotriene receptor 1 (CYSLTR1; pKi 9.52; gpcr) -> zafirlukast
Histamine H1 receptor (HRH1; pKi 7.8; gpcr) -> ziprasidone
